Organism: Homo sapiens
Source: CellMarker 2.0
Tissue: Bronchus
Condition: normal

Marker genes (3):
- CD8A (CD8 subunit alpha): experiment (PMID 35241110)
- CD4 (CD4 molecule): experiment (PMID 35241110)
- GATA3 (GATA binding protein 3): experiment (PMID 35241110)

Cell type: T cell, Bronchus
Cell Ontology: CL:0000084
Papers: Single-cell and spatially resolved analysis uncovers cell heterogeneity of breast cancer. Journal of hematology & oncology 2022 (PMID 35241110)
